Organism: Mus musculus
Source: Gene Ontology annotations
Aspect: molecular function
Evidence codes: EXP inferred from experiment; IEA electronic annotation; ISO sequence orthology

Genes annotated directly (1):
- Tgm2 (transglutaminase 2, C polypeptide): enables, EXP PMID:32116663; IEA; ISO

GO term: peptide serotonyltransferase activity
Catalysis of the reaction: L-glutaminyl-[protein] + serotonin = 5-serotonyl-L-glutamyl-[protein] + NH4+.
Identifier: GO:0120294
Parent terms: is a acyltransferase activity, transferring groups other than amino-acyl groups
Child terms with annotated genes: histone serotonyltransferase activity (1)
